Organism: Homo sapiens
Source: Enrichr library BioPlex 2017
Set type: proteins that physically interact with the named protein or belong to its complex
Resource: http://bioplex.hms.harvard.edu/

Genes (20):
- CCDC89 (coiled-coil domain containing 89)
- FAM234B (family with sequence similarity 234 member B)
- COG6 (component of oligomeric golgi complex 6)
- MED21 (mediator complex subunit 21)
- IFT57 (intraflagellar transport 57)
- CCDC22 (CCC complex scaffolding subunit CCDC22)
- TSKS (testis specific serine kinase substrate)
- DEUP1 (deuterosome assembly protein 1)
- BORCS6 (BLOC-1 related complex subunit 6)
- DTNBP1 (dystrobrevin binding protein 1)
- RHPN1 (rhophilin Rho GTPase binding protein 1)
- RIC8A (RIC8 guanine nucleotide exchange factor A)
- TSPYL1 (TSPY like 1)
- RINT1 (RAD50 interactor 1)
- SYCE3 (synaptonemal complex central element protein 3)
- CEP170 (centrosomal protein 170)
- BFSP2 (beaded filament structural protein 2)
- SRGAP3 (SLIT-ROBO Rho GTPase activating protein 3)
- EMILIN1 (elastin microfibril interfacer 1)
- COPS7B (COP9 signalosome subunit 7B)

Gene list: SPAG5
